Organism: Homo sapiens
Source: miEAA, miRTarBase mature

microRNAs (134):
hsa-let-7b-5p, hsa-let-7c-5p, hsa-miR-106a-5p, hsa-miR-106b-5p, hsa-miR-1224-3p, hsa-miR-1229-3p, hsa-miR-1234-3p, hsa-miR-1245a, hsa-miR-1249-5p, hsa-miR-1251-3p, hsa-miR-129-5p, hsa-miR-130b-5p, hsa-miR-1343-5p, hsa-miR-150-5p, hsa-miR-17-3p, hsa-miR-17-5p, hsa-miR-185-5p, hsa-miR-186-3p, hsa-miR-18a-3p, hsa-miR-1913, hsa-miR-194-5p, hsa-miR-197-3p, hsa-miR-204-5p, hsa-miR-20a-5p, hsa-miR-20b-5p,
hsa-miR-211-5p, hsa-miR-2110, hsa-miR-2113, hsa-miR-2114-5p, hsa-miR-2467-3p, hsa-miR-27b-3p, hsa-miR-296-3p, hsa-miR-302a-3p, hsa-miR-302b-3p, hsa-miR-302c-3p, hsa-miR-302d-3p, hsa-miR-302e, hsa-miR-3135b, hsa-miR-3140-3p, hsa-miR-3150a-3p, hsa-miR-3150b-3p, hsa-miR-3175, hsa-miR-3188, hsa-miR-320a-3p, hsa-miR-320b, hsa-miR-320c, hsa-miR-320d, hsa-miR-320e, hsa-miR-324-3p, hsa-miR-329-3p,
hsa-miR-3616-3p, hsa-miR-362-3p, hsa-miR-3620-3p, hsa-miR-3671, hsa-miR-3672, hsa-miR-370-3p, hsa-miR-371a-5p, hsa-miR-371b-5p, hsa-miR-372-3p, hsa-miR-372-5p, hsa-miR-373-3p, hsa-miR-373-5p, hsa-miR-378a-5p, hsa-miR-3941, hsa-miR-4259, hsa-miR-4306, hsa-miR-431-5p, hsa-miR-4311, hsa-miR-4429, hsa-miR-4436b-3p, hsa-miR-4446-5p, hsa-miR-450a-2-3p, hsa-miR-4524a-3p, hsa-miR-4632-5p, hsa-miR-4644,
hsa-miR-4645-3p, hsa-miR-4755-5p, hsa-miR-4784, hsa-miR-4797-5p, hsa-miR-484, hsa-miR-485-3p, hsa-miR-5006-3p, hsa-miR-5007-5p, hsa-miR-512-3p, hsa-miR-519d-3p, hsa-miR-520a-3p, hsa-miR-520b-3p, hsa-miR-520c-3p, hsa-miR-520d-3p, hsa-miR-520e-3p, hsa-miR-520g-3p, hsa-miR-520h, hsa-miR-526b-3p, hsa-miR-539-3p, hsa-miR-603, hsa-miR-615-3p, hsa-miR-616-5p, hsa-miR-623, hsa-miR-6513-3p, hsa-miR-6515-5p,
hsa-miR-6735-5p, hsa-miR-6752-3p, hsa-miR-6758-5p, hsa-miR-6763-5p, hsa-miR-6776-3p, hsa-miR-6778-3p, hsa-miR-6790-3p, hsa-miR-6797-5p, hsa-miR-6810-5p, hsa-miR-6819-3p, hsa-miR-6821-3p, hsa-miR-6825-5p, hsa-miR-6832-3p, hsa-miR-6849-3p, hsa-miR-6856-5p, hsa-miR-6857-5p, hsa-miR-6864-3p, hsa-miR-6877-3p, hsa-miR-6879-5p, hsa-miR-6893-3p, hsa-miR-7106-5p, hsa-miR-7107-5p, hsa-miR-744-5p, hsa-miR-765, hsa-miR-7843-5p,
hsa-miR-8055, hsa-miR-8079, hsa-miR-8485, hsa-miR-877-3p, hsa-miR-9-3p, hsa-miR-924, hsa-miR-93-3p, hsa-miR-93-5p, hsa-miR-939-5p

microRNA set: SRCAP
